# positive regulation of DNA biosynthetic process (GO:2000573)

Organism: Caenorhabditis elegans
Source: WormEnrichr library Coexpression Predicted GO Biological Process 2018
Set type: genes predicted for the term from their co-expression with genes already linked to it

Genes (144):
aap-1, aka-1, alkb-8, ama-1, apc-1, apc-17, apr-1, athp-2, atl-1, C01F1.6, C16A11.2, C25G4.2, catp-6, cdk-9, cec-10, chl-1, cku-70, clk-2, cmtr-1, crml-1, cyl-1, daf-2, dagl-2, depd-5, dna-2,
dog-1, dyf-3, efa-6, efl-2, egg-4, ego-1, eif-2A, enu-3.5, eri-3, F22G12.4, F26F2.7, fcho-1, fzr-1, gcy-19, gla-3, glp-1, gtf-2H4, hcp-4, hda-10, hecd-1, him-1, him-6, hmg-12, hmp-2, hrde-1,
htp-3, ikke-1, imb-3, ints-1, ints-2, ipla-3, K10C3.5, K12D12.5, kca-1, klp-19, lem-2, lem-4, let-765, lex-1, lgc-30, lin-36, M04F3.5, marc-6, mdt-17, mel-28, met-2, mlst-8, mre-11, msh-2, msh-6,
mtm-6, mut-7, nfx-1, nhl-2, nmy-2, nos-1, npp-10, npp-14, npp-16, npp-21, npp-3, npp-6, npp-9, nprt-1, par-4, pfs-2, phkb-1, pitr-1, pmr-1, pole-1, polq-1, prg-1, psme-4, puf-8, R05D3.12,
rcor-1, rga-4, rod-1, rrf-3, rtel-1, scc-2, sep-1, set-9, sin-3, sinh-1, smc-4, smg-8, smgl-2, snrp-200, spd-1, spr-5, srgp-1, ssl-1, such-1, taf-6.2, tag-151, tbc-9, tbcd-1, tim-1, tlk-1,
top-3A, top-3B, tra-2, trr-1, uba-1, uba-2, ubr-1, unc-71, vab-1, vps-16, vps-4, vrk-1, wrn-1, xpb-1, xpf-1, Y57A10A.31, ZK973.1, zyg-8, zyg-9
